microRNA set: Neurotrophin signaling pathway
Species: Rattus norvegicus
Database: miEAA, KEGG mature

microRNAs (37):
- rno-miR-132-3p
- rno-miR-29a-3p
- rno-miR-30c-5p
- rno-miR-30c-1-3p
- rno-miR-146a-5p
- rno-miR-34a-5p
- rno-miR-350
- rno-miR-181a-5p
- rno-miR-351-3p
- rno-miR-376b-5p
- rno-miR-30b-5p
- rno-miR-30a-5p
- rno-miR-19b-3p
- rno-miR-124-3p
- rno-miR-9a-5p
- rno-miR-21-5p
- rno-miR-134-5p
- rno-miR-141-3p
- rno-miR-1-3p
- rno-miR-139-5p
- rno-miR-206-3p
- rno-miR-133a-5p
- rno-miR-15b-5p
- rno-miR-181d-3p
- rno-miR-199a-5p
- rno-let-7d-5p
- rno-let-7i-5p
- rno-miR-27a-3p
- rno-miR-24-3p
- rno-miR-143-3p
- rno-miR-10b-5p
- rno-miR-145-5p
- rno-let-7a-5p
- rno-miR-384-5p
- rno-miR-212-3p
- rno-miR-16-5p
- rno-miR-290
